Organism: Mus musculus (genes given as human orthologs)
Source: Harmonizome dataset MGI Mouse Phenotype Associations 2023
Set type: phenotype
Association: gene-phenotype associations from phenotyping studies of knockout mice
Measurement: association by various assays depending on phenotype

Genes (112):
SSTR4, AIRE, TNFRSF10D, DPP3, MERTK, MIR425, IRAK3, CCR4, SIT1, SOCS2, GRN, ARRB2, WDR41, TIMP3, TRIM8, AIM2, TRPV1, MAP4K1, TAX1BP1, GPR34, IL19, GPR108, DUSP10, NCOA3, PIK3CG,
CD44, TNIP1, ZC3H12A, ADORA2B, USP13, SERPINB1, APOE, PTGS2, TIPE2, HIF1A, NCKAP1L, SLC5A2, TRAFD1, NLRP1, MGAT5, FYN, DUSP4, PBK, SOD1, MMP28, IDO1, RABGEF1, STX11, GSTCD, ARHGAP17,
TIMD4, HSF1, LGALS3, N4BP1, MIR146A, UNC93B1, GNAI2, TBK1, STK38, CCR1, NUCB2, C1QTNF4, RC3H2, PTPN2, LPAR2, SH3BP2, TREML1, BPIFA1, SMCR8, UACA, CD300A, LGALS3BP, NFKB2, POMC, DUSP1,
EBF1, IFNB1, B3GNT2, NFIL3, IFNGR1, CLEC4D, TRIM27, IL17B, CLEC12A, HAVCR1, PRDX5, TNF, KLRC4, CD274, B3GNT6, B2M, GFI1, SYK, PRF1, DDX46, CCR2, SLC37A2, INPP5D, ASH1L, FOS,
RNF20, TANK, DMD, NLRC3, SOD3, ADRB2, CLEC6A, CD200R1L, STK17B, CBLB, PYCARD, MUC2

Gene list: increased tumor necrosis factor secretion
increase in the production or release of a serum glycoprotein produced by activated macrophages and NK cells and involved in initiating local inflammatory responses, particularly by its action on the endothelium of local blood vessels; its actions result in increased vascular permeability and induction of expression of adhesion molecules on the endothelium (Mammalian Phenotype Ontology, MP_0008560)
